Gene list: GTEx Heart 20-29 vs 40-49
Species: Homo sapiens
Database: Enrichr library GTEx Aging Signatures 2021
Set type: genes differentially expressed between older and younger samples
Resource: https://gtexportal.org/

Up-regulated or higher (250):
AADACL2, ACTN4P1, ADAMTSL2, ADCY2, ADGRF5P1, ADH1A, ADRB3, AFAP1-AS1, AGXT, AHSP, ALAS2, ALB, ALG1L9P, ALLC, AMBP, AMY2A, ANKRD20A17P, APOA2, APOBEC3H, APOC3, APOH, AQP2, AQP5, ARHGAP36, BMP10,
BPIFB4, BPIFC, BTNL3, C16orf89, C17orf107, CACNA1G, CACNA2D3-AS1, CCL28, CD244, CDH22, CELA2A, CES1P1, CHMP1B2P, CHRNE, CLPS, CNTFR, COL20A1, COL24A1, COL9A1, COMP, CP, CPA1, CPB1, CPLX3, CRACD,
CRP, CXCL14, CXCR1, CXXC4-AS1, CYP2B6, CYP3A4, CYP4F29P, CYP4F30P, CYP4F62P, CYP4Z2P, CYP8B1, DACT3-AS1, DBH-AS1, DBX2, DNASE1L3, DPP10, EGFR-AS1, EMX2OS, EPHA6, ESM1, FAM133A, FAM138B, FAM163B, FAM216B, FAM240C,
FAM81B, FGA, FGB, FGF23, FGFBP2, FGL1, FOLH1B, FOXD1, FOXO6-AS1, FRMPD2, GATA3-AS1, GC, GDNF, GHRH, GOLGA7B, GPR15, GPR26, GRID2, GRIN2C, GRXCR2, GSG1L, GSTM1, GZMH, H3P25, HAO2,
HBA1, HBM, HBQ1, HCAR3, HMSD, HNRNPA1P70, HTR2A, HTR2B, IGSF1, IL5RA, IL6ST-DT, KCNJ3, KCNK17, KIR2DS4, KRT72, LGR4-AS1, LHX9, LIMS4, LINC00298, LINC00299, LINC00484, LINC00632, LINC00648, LINC00664, LINC01166,
LINC01168, LINC01239, LINC01730, LINC01748, LINC01819, LINC02148, LINC02384, LINC02544, LINC02547, LINC02593, LINC02691, LIPH, LMAN1L, LMO3, LNCTAM34A, LOC100130881, LOC100131635, LOC100286997, LOC100419861, LOC100421508, LOC101926892, LOC101926964, LOC101928304, LOC105376731, LOC105378137,
LOC107985075, LOC285097, LOC644135, LOC646588, LRP1B, LTK, MALRD1, MCHR1, MCOLN3, MTHFD2P1, MYBPHL, MYL4, MYOZ1, NAMA, NCR3, NKAIN2, NOX5, NPC1L1, NPIPB9, NPPA, NR1H4, NR4A1AS, NRG1, NTS, NXF3,
NXNL1, OIT3, ORM1, PCSK1N, PF4, PKD1L3, PKHD1L1, PLA2G12B, PLA2G2A, PLA2G2F, PNLIP, POU6F2, PPBP, PRELP, PRL, PROK1, PRPH, PRSS1, PRSS35, PRUNE2, PSAPL1, PTCHD4, PTPRQ, PURPL, RBM11,
REC114, REN, RETREG1-AS1, RHBDF1P1, RHBDL3, RPL13P12, RPL21P90, RS1, RTL3, SAMD11, SAXO5, SEC24AP1, SERPINB5, SERPINI2, SFRP5, SHD, SHOX2, SLC39A2, SLC45A2, SLC5A10, SLC5A12, SLN, SNORD14E, SOST, SPINK2,
SPRR2E, SSTR5-AS1, SUMO4, SYNPR, TAT, TBC1D3D, TCEAL2, TERLR1, TNN, TRHDE, TRIM58, TSPAN8, TSPEAR, TTC3-AS1, TTR, UCMA, UGT2A3, UGT2B4, VGLL2, VWDE, WASHC2EP, WDR72, XXYLT1-AS2, ZFP57, ZSCAN4

Down-regulated or lower (250):
LOC107986412, ANKRD2, LOC653653, ADAMTS16, DAB1, CPXM1, LIF, GRM1, LINC00942, CAMKV, NXPH4, STMN2, TYRP1, BCYRN1, CGA, TNFRSF11B, LOC100421775, GPR22, LPCAT3, PTX3, IL24, SERTM1, TACR1, PCDH7, BMP5,
GAP43, RGPD1, CCL7, RSPH4A, PHACTR1, SPOCK3, P2RY6, CSRP3, SLC22A7, QRFPR, ERVMER34-1, LINC01822, LOC100129844, OPN5, LIPG, SMYD2, CXADR, P2RX5, SLC16A12-AS1, GCNT2, EMILIN2, CPN2, EDARADD, CCL18, RN7SL738P,
LNCOG, METTL21EP, HSPB7, ETNPPL, MARVELD2, SLC16A1, TUBA1C, ST3GAL6, GALNT17, GAL, SIAH3, MET, OR51E1, CHRNB4, C19orf33, DRC1, CPA4, GDI2P2, LIF-AS2, IGSF23, DAW1, LDHAL6A, FHL2, GUCA1C, KIF26B,
KBTBD12, CAVIN4, ZNF98, PCSK1, HAND1, LOC100422325, CCDC63, PVR, LOC112267871, IRX6, SOHLH2, GALNT14, CNGA1, RPL10P7, DPP4, ADM2, C3orf52, ASB12, CYCSP3, DLK1, WWC1, AP1S2, EIF2S3B, TMC3, DUSP13B,
MPPED2-AS1, GRAMD1B, CYP21A1P, CCL20, ATP5F1CP1, SPMIP1, ARG2, ST13P19, KLHL41, LRRC8E, SLC6A17, XIRP2, DPYSL5, XIRP1, PITX3, LINC00561, RPH3A, VTN, MAPK4, CDIN1, MYL2, TRIP13, DHX40P1, KCNQ2, GPR82,
CFTR, DPP4-DT, TRIM72, ABTB3, C4orf54, MIR646HG, GABRA4, PTGDR2, PLS1, CHAC2, ELF3, CTXND1, SLCO5A1, SERPINB1, IDO1, STRIP2, ATP1B1, HOPX, SLC30A2, EIF5AL1, TECRL, LPAR5, RAB15, NPY6RP, MS4A6E,
ACTA1, CASQ1, SLC25A48, FGF12-AS2, LOC101927189, GALNTL6, IRX4, EREG, ST8SIA2, DSC2, KRT8P45, LMOD3, CAPN6, APOBEC2, ILDR1, HRH2, RHPN1-AS1, DIO2, CTNND2, LOXL4, SH3GL2, FHL1, IPO8P1, LRRTM4, PCDH20,
CDCA2, ECEL1, DCC, GABBR2, FGF16, C4A, ADRA1D, LPL, KLHL34, FLT3, GABRG1, CTLA4, CFAP61, PDPN, HTR3A, LOC100507516, FGF5, CAMK1G, UBASH3B, STARD7, SYT1, NAMPTP1, LOC102723996, NRSN1, ALG1L1P,
SEL1L2, FREM2, AIMP2, B3GNT7, RAD9B, CRIP3, SPC24, LRRC38, TUBA3D, ADRA1A, SGPP2, NAMPT, MYPN, SLC47A1, PPP2R2C, CPVL, SYTL5, ZFP69B, TMEM63C, FLJ42393, NUDT4, DEPDC4, STXBP5L, SVOP, VHRT,
CTSC, SLC6A10P, SLC38A8, TNC, GABRB1, ERICH5, LINC02458, KIF25-AS1, RPL21P89, GBE1, FCMR, PKIA, NRAP, CFAP95, LINC02254, EEF1B2P6, TMEM70, NDRG4, FAM237A, AKAP6, PDE3A, HMOX1, SYPL2, SLC38A1, CD5L
